# Oliver syndrome

Organism: Homo sapiens
Source: Enrichr library Rare Diseases AutoRIF Gene Lists
Set type: genes associated with a disease
Resource: https://amp.pharm.mssm.edu/geneshot/

Genes (303):
ABR, ACADVL, ACE, ACTG2, ADAMTSL4, ADO, ADRB2, AFF2, AGER, AHR, AJUBA, ALX4, AMH, AMPH, AMT, APC, APLF, APOB, APOE, APP, ARHGAP31, ARHGEF1, ARL13B, ATM, AVP,
BAD, BAX, BCAN, BCR, BDNF, BRCA1, BRCA2, C2, C2CD3, C3, C4B, C5, CA2, CAD, CAPS, CBS, CCL2, CCN2, CCR2, CCR5, CD14, CD36, CD4, CD46, CD52,
CDA, CDC42, CDR2, CFH, CFHR1, CFI, CHAT, CHRM3, CLN3, COIL, COL1A1, COL1A2, COL3A1, COL4A3, COL4A4, COL4A5, COL5A1, COMT, CPD, CPT1A, CPTP, CREBBP, CRH, CRP, CSF1R,
CSTB, CTCF, CXCL10, CXCL12, CXCL8, CXCL9, CYP11A1, CYP17A1, DDR1, DICER1, DLL4, DOCK6, DOT1L, EGF, EGFR, EHMT1, ELL, EOGT, EPCAM, FAS, FBN1, FEV, FGF1, FGFR1, FH,
FMR1, FRMD7, FRY, FYN, GAB1, GAL, GAN, GATA1, GLI3, GLYCTK, GPI, GRB2, GRIN2A, GZMA, HAL, HBA1, HDAC8, HES1, HEY1, HLA-DQB1, HOXB13, HOXD13, HP, HPCA, HPRT1,
HSD11B2, HSD3B1, ICAM1, IGF1, IGFBP3, IGHD, IL10, IL12B, IL18, IL5, IL6, IQGAP1, ISG15, ITGA2, ITGB3, JUND, KATNIP, KCNC1, KCNQ2, KCNQ3, KCNT1, KIZ, KRR1, KY, LAMC3,
LARS1, LCN2, LMBR1, LMNA, LMNB1, LMNB2, LMOD1, LPL, MAG, MAK, MAL, MARCO, MARS1, MECP2, MEN1, MKI67, MLLT10, MLLT3, MMP12, MMP2, MMP9, MOK, MSX1, MSX2, MTOR,
MVP, MYH9, NAMPT, NAPA, NAV1, NEB, NELL1, NES, NIPBL, NODAL, NOTCH1, NOTCH2, NOTCH3, NOTCH4, NPS, NSD1, NSMCE3, NUDC, OAT, OGDH, OGT, P3H2, PAH, PAMR1, PAX6,
PCDH19, PDF, PGD, PIK3CB, PIP, PML, PMP22, PNPLA6, PNPO, POLE, POLI, POMC, PORCN, PPP3CA, PRDM9, PRKN, PRL, PTEN, PTER, PTK2, PTPN11, RAC1, RAD21, RAG2, RAN,
RBP4, RBPJ, RELB, REN, RET, RGN, RHO, RHOA, RIOX2, RUNX2, SACK1H, SACS, SAMHD1, SARS1, SCD, SCN1A, SCN2A, SCN3A, SCN5A, SDHB, SDHC, SDHD, SERPINA1, SHANK3, SHH,
SHOX, SIN3A, SLC12A2, SLPI, SMAD2, SMARCA2, SMARCA4, SMC1A, SMC3, SMC5, SMC6, SMO, SMPD1, SMS, SOS1, SOX1, SOX2, SPARC, SPR, SRC, SRF, SRL, STAR, STX2, TAF6,
TBC1D24, TBX3, TBX5, TEK, TERT, TF, TGFBR2, TIMP1, TIMP3, TLE5, TNF, TP53, TPTE, TRH, TRIO, TYR, UBC, UCP1, VDR, VEGFA, VHL, VIP, VRK2, VWF, WRN,
XRCC6, ZEB2, ZIC2
